# checkpoint clamp complex

Organism: Saccharomyces cerevisiae S288C
Source: Gene Ontology annotations
Aspect: cellular component
Evidence codes: IBA biological aspect of ancestor; IDA direct assay; IEA electronic annotation; IPI physical interaction

Conserved heterotrimeric complex of PCNA-like proteins that is loaded onto DNA at sites of DNA damage.

Genes annotated directly (3):
- DDC1 (Ddc1p): part of, IDA PMID:12604797; IPI PMID:12604797; IDA PMID:9670034; IDA PMID:9891048; 2 more
- MEC3 (Mec3p): part of, IDA PMID:12604797; IPI PMID:12604797; IDA PMID:9670034; IDA PMID:9891048; 2 more
- RAD17 (Rad17p): part of, IDA PMID:12604797; IPI PMID:12604797; IDA PMID:9891048; IEA; 1 more

Identifier: GO:0030896
Synonyms: CCC; Rad9-Hus1-Rad1 (9-1-1) clamp complex
Parent terms: is a nuclear protein-containing complex; part of condensed nuclear chromosome
